Organism: Homo sapiens
Source: Human Phenotype Ontology gene annotations

Genes with this phenotype in their diseases (148):
- CACHD1 (cache domain containing 1): Davis-Wells syndrome (OMIM:621566, 1/6)
- TBL2 (transducin beta like 2): Williams syndrome (ORPHA:904, frequent)
- NEK9 (NIMA related kinase 9): ARTHROGRYPOSIS, PERTHES DISEASE, AND UPWARD GAZE PALSY (OMIM:614262, 2/3)
- KDM2B (lysine demethylase 2B): neurodevelopmental disorder with congenital cardiac defects and variable renal and ocular abnormalities (OMIM:621474, 3/8)
- MAP3K7 (mitogen-activated protein kinase kinase kinase 7): frontometaphyseal dysplasia 2 (OMIM:617137)
- SKIC3 (SKI3 subunit of superkiller complex): trichohepatoenteric syndrome 1 (OMIM:222470, 1/12)
- KDM6A (lysine demethylase 6A): Kabuki syndrome 2 (OMIM:300867, occasional)
- HIVEP2 (HIVEP zinc finger 2): intellectual developmental disorder, autosomal dominant 43 (OMIM:616977, 1/3)
- FBN1 (fibrillin 1): Weill-Marchesani syndrome 2, dominant (OMIM:608328); Weill-Marchesani syndrome (ORPHA:3449, occasional)
- EIF4H (eukaryotic translation initiation factor 4H): Williams syndrome (ORPHA:904, frequent)
- FAT4 (FAT atypical cadherin 4): Cerebrofacioarticular syndrome (ORPHA:314679, occasional)
- SOS1 (SOS Ras/Rac guanine nucleotide exchange factor 1): Noonan syndrome 4 (OMIM:610733, 40/55)
- ENPP1 (ectonucleotide pyrophosphatase/phosphodiesterase 1): hypophosphatemic rickets, autosomal recessive, 2 (OMIM:613312)
- GTF2IRD2 (GTF2I repeat domain containing 2): Williams syndrome (ORPHA:904, frequent)
- CCDC32 (coiled-coil domain containing 32): cardiofacioneurodevelopmental syndrome (OMIM:619123, 1/2)
- DDX3X (DEAD-box helicase 3 X-linked): Toriello-Carey syndrome (ORPHA:3338, occasional)
- DPYSL5 (dihydropyrimidinase like 5): 3C syndrome (ORPHA:7, frequent)
- LRP4 (LDL receptor related protein 4): Cenani-Lenz syndactyly syndrome (OMIM:212780, 1/12)
- MGP (matrix Gla protein): Keutel syndrome (OMIM:245150)
- CCDC22 (CCC complex scaffolding subunit CCDC22): 3C syndrome (ORPHA:7, frequent)
- CCT3 (chaperonin containing TCP1 subunit 3): neurodevelopmental disorder with speech or visual impairment and brain hypomyelination (OMIM:621034, 1/1)
- B4GALT7 (beta-1,4-galactosyltransferase 7): B4GALT7-related spondylodysplastic Ehlers-Danlos syndrome (ORPHA:75496, very frequent)
- CUL3 (cullin 3): neurodevelopmental disorder with or without autism or seizures (OMIM:619239, 1/3)
- SGO1 (shugoshin 1): chronic atrial and intestinal dysrhythmia (OMIM:616201, 1/17)
- RAP1B (RAP1B, member of RAS oncogene family): thrombocytopenia 11 with multiple congenital anomalies and dysmorphic facies (OMIM:620654, 1/4)
- RAF1 (Raf-1 proto-oncogene, serine/threonine kinase): Noonan syndrome 5 (OMIM:611553, 5/23); Noonan syndrome with multiple lentigines (ORPHA:500, very frequent)
- BCOR (BCL6 corepressor): microphthalmia, syndromic 2 (OMIM:300166)
- LZTR1 (leucine zipper like post translational regulator 1): Noonan syndrome 10 (OMIM:616564, 5/19); Noonan syndrome 2 (OMIM:605275, 4/27)
- TBX2 (T-box transcription factor 2): vertebral anomalies and variable endocrine and T-cell dysfunction (OMIM:618223, 1/4)
- SMAD6 (SMAD family member 6): aortic valve disease 2 (OMIM:614823, 1/20)
- SHOC2 (SHOC2 leucine rich repeat scaffold protein): Noonan syndrome-like disorder with loose anagen hair 1 (OMIM:607721, 15/37); Noonan syndrome-like disorder with loose anagen hair (ORPHA:2701, frequent)
- CLIP2 (CAP-Gly domain containing linker protein 2): Williams syndrome (ORPHA:904, frequent)
- GTF2I (general transcription factor IIi): Williams syndrome (ORPHA:904, frequent)
- NRAS (NRAS proto-oncogene, GTPase): Noonan syndrome 6 (OMIM:613224, 3/3)
- WASHC5 (WASH complex subunit 5): Ritscher-Schinzel syndrome 1 (OMIM:220210); 3C syndrome (ORPHA:7, frequent)
- VPS35L (VPS35 endosomal protein sorting factor like): 3C syndrome (ORPHA:7, frequent)
- KRAS (KRas proto-oncogene, GTPase): cardiofaciocutaneous syndrome 1 (OMIM:115150, 10/19); Cardiofaciocutaneous syndrome (ORPHA:1340, very frequent); Noonan syndrome 3 (OMIM:609942, 3/7)
- DNAJC30 (DnaJ heat shock protein family (Hsp40) member C30): Williams syndrome (ORPHA:904, frequent)
- FRYL (FRY like transcription coactivator): Pan-Chung-Bellen syndrome (OMIM:621049, 2/14)
- CHD7 (chromodomain helicase DNA binding protein 7): CHARGE syndrome (OMIM:214800, 1/3)
- PLD1 (phospholipase D1): cardiac valvular defect, developmental (OMIM:212093, 1/6)
- MLXIPL (MLX interacting protein like): Williams-Beuren syndrome (OMIM:194050, frequent)
- RNU5B-1 (RNA, U5B small nuclear 1): neurodevelopmental disorder with seizures and joint laxity (OMIM:621302, 1/1)
- SMC5 (structural maintenance of chromosomes 5): Atelis syndrome 2 (OMIM:620185, 1/4)
- ZNF699 (zinc finger protein 699): DEGCAGS syndrome (OMIM:619488, 3/13)
- ZNF341 (zinc finger protein 341): hyper-IgE recurrent infection syndrome 3, autosomal recessive (OMIM:618282, 1/11)
- LTBP2 (latent transforming growth factor beta binding protein 2): Weill-Marchesani syndrome (ORPHA:3449, occasional); Weill-Marchesani syndrome 3 (OMIM:614819, 5/12)
- DAND5 (DAN domain BMP antagonist family member 5): visceral heterotaxy 13 (OMIM:621079, 1/1)
- SPRED1 (sprouty related EVH1 domain containing 1): Legius syndrome (ORPHA:137605, very rare)
- KIF20A (kinesin family member 20A): cardiomyopathy, familial restrictive, 6 (OMIM:619433, 1/2)
- FBXW11 (F-box and WD repeat domain containing 11): neurodevelopmental, jaw, eye, and digital syndrome (OMIM:618914, 1/7)
- GTF2IRD1 (GTF2I repeat domain containing 1): Williams syndrome (ORPHA:904, frequent)
- METTL27 (methyltransferase like 27): Williams syndrome (ORPHA:904, frequent)
- NIPBL (NIPBL cohesin loading factor): Cornelia de Lange syndrome 1 (OMIM:122470, 6/41)
- AGO2 (argonaute RISC catalytic component 2): Lessel-Kreienkamp syndrome (OMIM:619149, 2/21)
- BUB1B (BUB1 mitotic checkpoint serine/threonine kinase B): mosaic variegated aneuploidy syndrome 1 (OMIM:257300, 1/10)
- POLR3A (RNA polymerase III subunit A): Wiedemann-Rautenstrauch syndrome (ORPHA:3455, occasional)
- SMC3 (structural maintenance of chromosomes 3): Cornelia de Lange syndrome 3 (OMIM:610759, 4/16)
- PGAP1 (post-GPI attachment to proteins inositol deacylase 1): intellectual disability, autosomal recessive 42 (OMIM:615802, 1/2)
- IGFBP7 (insulin like growth factor binding protein 7): familial retinal arterial macroaneurysm (OMIM:614224, 13/13)
- ZEB2 (zinc finger E-box binding homeobox 2): Mowat-Wilson syndrome (OMIM:235730); Mowat-Wilson syndrome due to a ZEB2 point mutation (ORPHA:261552, occasional); Mowat-Wilson syndrome due to monosomy 2q22 (ORPHA:261537, occasional)
- SMAD3 (SMAD family member 3): Aneurysm-osteoarthritis syndrome (ORPHA:284984, occasional); aneurysm-osteoarthritis syndrome (OMIM:613795, 1/33)
- MAP2K2 (mitogen-activated protein kinase kinase 2): cardiofaciocutaneous syndrome 1 (OMIM:115150, 10/19); Cardiofaciocutaneous syndrome (ORPHA:1340, very frequent); cardiofaciocutaneous syndrome 4 (OMIM:615280, 6/14); 1 more
- KANSL1 (KAT8 regulatory NSL complex subunit 1): Koolen-de Vries syndrome (OMIM:610443)
- DSG1 (desmoglein 1): severe dermatitis-multiple allergies-metabolic wasting syndrome (OMIM:615508, 1/3)
- KAT6A (lysine acetyltransferase 6A): autosomal dominant intellectual disability-craniofacial anomalies-cardiac defects syndrome (OMIM:616268, 1/5)
- NF1 (neurofibromin 1): neurofibromatosis-Noonan syndrome (OMIM:601321, 4/22); neurofibromatosis type 1 (OMIM:162200, 18/267); Neurofibromatosis type 1 due to NF1 mutation or intragenic deletion (ORPHA:363700, very rare); 3 more
- RPL27 (ribosomal protein L27): Diamond-Blackfan anemia 16 (OMIM:617408, 1/1)
- LIMK1 (LIM domain kinase 1): Williams syndrome (ORPHA:904, frequent)
- ADAMTS10 (ADAM metallopeptidase with thrombospondin type 1 motif 10): Weill-Marchesani syndrome 1 (OMIM:277600, 2/6); Weill-Marchesani syndrome (ORPHA:3449, occasional)
- BRAF (B-Raf proto-oncogene, serine/threonine kinase): cardiofaciocutaneous syndrome 1 (OMIM:115150, 10/19); Cardiofaciocutaneous syndrome (ORPHA:1340, very frequent); Noonan syndrome with multiple lentigines (ORPHA:500, very frequent); 2 more
- ADAMTS17 (ADAM metallopeptidase with thrombospondin type 1 motif 17): Weill-Marchesani syndrome (ORPHA:3449, occasional)
- GATA6 (GATA binding protein 6): heart defects, congenital, and other congenital anomalies (OMIM:600001); Pancreatic hypoplasia-diabetes-congenital heart disease syndrome (ORPHA:2255, occasional)
- STRA6 (signaling receptor and transporter of retinol STRA6): microphthalmia, syndromic 9 (OMIM:601186, 1/3)
- SLC6A1 (solute carrier family 6 member 1): Proximal 3p25.3 microdeletion syndrome (ORPHA:435638, occasional)
- ARPC4 (actin related protein 2/3 complex subunit 4): developmental delay, language impairment, and ocular abnormalities (OMIM:620141, 1/7)
- SMAD2 (SMAD family member 2): congenital heart defects, multiple types, 8, with or without heterotaxy (OMIM:619657, 2/2)
- CIC (capicua transcriptional repressor): intellectual developmental disorder, autosomal dominant 45 (OMIM:617600, 1/5)
- WNT4 (Wnt family member 4): SERKAL syndrome (ORPHA:139466, frequent)
- GPC3 (glypican 3): Simpson-Golabi-Behmel syndrome type 1 (OMIM:312870, 1/1)
- STX1A (syntaxin 1A): Williams syndrome (ORPHA:904, frequent)
- ITPR1 (inositol 1,4,5-trisphosphate receptor type 1): spinocerebellar ataxia type 29 (OMIM:117360, 1/1); aniridia-cerebellar ataxia-intellectual disability syndrome (OMIM:206700, 1/1)
- GATA4 (GATA binding protein 4): ventricular septal defect 1 (OMIM:614429, occasional); atrial septal defect 2 (OMIM:607941, 6/24)
- BPTF (bromodomain PHD finger transcription factor): 17q24.2 microdeletion syndrome (ORPHA:529962, very rare)
- SMAD4 (SMAD family member 4): Myhre syndrome (OMIM:139210, 2/11)
- SPRED2 (sprouty related EVH1 domain containing 2): Noonan syndrome 14 (OMIM:619745, 2/4)
- SOS2 (SOS Ras/Rho guanine nucleotide exchange factor 2): Noonan syndrome 9 (OMIM:616559, 1/5)
- BUD23 (BUD23 rRNA methyltransferase and ribosome maturation factor): Williams syndrome (ORPHA:904, frequent)
- NCF1 (neutrophil cytosolic factor 1): Williams syndrome (ORPHA:904, frequent)
- WAC (WW domain containing adaptor with coiled-coil): Facial dysmorphism-developmental delay-behavioral abnormalities syndrome due to 10p11.21p12.31 microdeletion (ORPHA:284169, occasional)
- SLC6A11 (solute carrier family 6 member 11): Proximal 3p25.3 microdeletion syndrome (ORPHA:435638, occasional)
- ADAMTS19 (ADAM metallopeptidase with thrombospondin type 1 motif 19): cardiac valvular dysplasia 2 (OMIM:620067, 4/4)
- B3GLCT (beta 3-glucosyltransferase): Peters plus syndrome (ORPHA:709, frequent); Peters plus syndrome (OMIM:261540)
- FKBP6 (FKBP prolyl isomerase family member 6 (inactive)): Williams syndrome (ORPHA:904, frequent)
- OTUD5 (OTU deubiquitinase 5): multiple congenital anomalies-neurodevelopmental syndrome, X-linked (OMIM:301056, 2/10)
- TBCK (TBC1 domain containing kinase): TBCK-related encephalopathy-severe hypotonia-craniofacial dysmorphism syndrome (ORPHA:488632, very rare)
- MAP2K1 (mitogen-activated protein kinase kinase 1): cardiofaciocutaneous syndrome 1 (OMIM:115150, 10/19); Cardiofaciocutaneous syndrome (ORPHA:1340, very frequent); cardiofaciocutaneous syndrome 3 (OMIM:615279); 1 more
- BMP2 (bone morphogenetic protein 2): short stature, facial dysmorphism, and skeletal anomalies with or without cardiac anomalies 1 (OMIM:617877)
- KDM6B (lysine demethylase 6B): neurodevelopmental disorder with coarse facies and mild distal skeletal abnormalities (OMIM:618505, 1/49)
- SLC29A3 (solute carrier family 29 member 3): H syndrome (OMIM:602782, 1/8)
- TRA2B (transformer 2 beta homolog): Ramond-Elliott neurodevelopmental syndrome (OMIM:621421, 1/12)
- DCHS1 (dachsous cadherin-related 1): Cerebrofacioarticular syndrome (ORPHA:314679, occasional)
- RNF135 (ring finger protein 135): Overgrowth-macrocephaly-facial dysmorphism syndrome (ORPHA:137634, occasional)
- RAB23 (RAB23, member RAS oncogene family): RAB23-related Carpenter syndrome (OMIM:201000)
- CIROP (ciliated left-right organizer metallopeptidase): visceral heterotaxy 12 (OMIM:619702, 4/21)
- AMOTL1 (angiomotin like 1): craniofaciocardiohepatic syndrome (OMIM:621192, 1/1)
- TBX5 (T-box transcription factor 5): Holt-Oram syndrome (OMIM:142900, 1/1)
- GDF1 (growth differentiation factor 1): congenital heart defects, multiple types, 6 (OMIM:613854); right atrial isomerism (OMIM:208530)
- ELN (elastin): supravalvular aortic stenosis (OMIM:185500); Williams syndrome (ORPHA:904, frequent); Williams-Beuren syndrome (OMIM:194050, frequent)
- SMARCA4 (SWI/SNF related BAF chromatin remodeling complex subunit ATPase 4): intellectual disability, autosomal dominant 16 (OMIM:614609, 1/12)
- YWHAZ (tyrosine 3-monooxygenase/tryptophan 5-monooxygenase activation protein zeta): Popov-Chang syndrome (OMIM:618428, 1/3)
- CDC42 (cell division cycle 42): Takenouchi-Kosaki syndrome (OMIM:616737)
- NEK8 (NIMA related kinase 8): renal-hepatic-pancreatic dysplasia 2 (OMIM:615415); Renal-hepatic-pancreatic dysplasia (ORPHA:294415, occasional)
- KCNH1 (potassium voltage-gated channel subfamily H member 1): Temple-Baraitser syndrome (OMIM:611816, 1/2)
- CHD3 (chromodomain helicase DNA binding protein 3): Snijders Blok-Campeau syndrome (OMIM:618205, 1/35)
- HRAS (HRas proto-oncogene, GTPase): Costello syndrome (ORPHA:3071, very frequent); Costello syndrome (OMIM:218040)
- DAW1 (dynein assembly factor with WD repeats 1): ciliary dyskinesia, primary, 52 (OMIM:620570, 2/6)
- KLHL20 (kelch like family member 20): neurodevelopmental disorder with early-onset seizures, facial dysmorphism, and behavioral abnormalities (OMIM:621390, 1/14)
- RAD21 (RAD21 cohesin complex component): Mungan syndrome (OMIM:611376, 2/3)
- CREBBP (CREB binding lysine acetyltransferase): Rubinstein-Taybi syndrome due to 16p13.3 microdeletion (ORPHA:353281, very rare); Rubinstein-Taybi syndrome due to CREBBP mutations (ORPHA:353277, very rare)
- NPHP3 (nephrocystin 3): Renal-hepatic-pancreatic dysplasia (ORPHA:294415, occasional)
- MRAS (muscle RAS oncogene homolog): Noonan syndrome 11 (OMIM:618499, 1/2)
- RIT1 (Ras like without CAAX 1): Noonan syndrome 8 (OMIM:615355, 3/6)
- EP300 (EP300 lysine acetyltransferase): Rubinstein-Taybi syndrome due to EP300 haploinsufficiency (ORPHA:353284, very rare)
- ANKS6 (ankyrin repeat and sterile alpha motif domain containing 6): nephronophthisis 16 (OMIM:615382, 1/7)
- NRXN1 (neurexin 1): Pitt-Hopkins-like syndrome 2 (OMIM:614325)
- RFC2 (replication factor C subunit 2): Williams syndrome (ORPHA:904, frequent)
- PLXND1 (plexin D1): Common arterial trunk (ORPHA:3384, occasional); congenital heart defects, multiple types, 9 (OMIM:620294, 1/6)
- PTPN11 (protein tyrosine phosphatase non-receptor type 11): Noonan syndrome with multiple lentigines (ORPHA:500, very frequent); LEOPARD syndrome 1 (OMIM:151100, 3/9); Noonan syndrome 1 (OMIM:163950, 92/181)
- SARDH (sarcosine dehydrogenase): Sarcosinemia (ORPHA:3129, occasional)
- PPP1CB (protein phosphatase 1 catalytic subunit beta): Noonan syndrome-like disorder with loose anagen hair (ORPHA:2701, frequent); Noonan syndrome-like disorder with loose anagen hair 2 (OMIM:617506, 1/3)
- NOTCH2 (notch receptor 2): Alagille syndrome due to a NOTCH2 point mutation (OMIM:610205)
- VPS37D (VPS37D subunit of ESCRT-I): Williams syndrome (ORPHA:904, frequent)
- COL3A1 (collagen type III alpha 1 chain): polymicrogyria with or without vascular-type Ehlers-Danlos syndrome (OMIM:618343, 1/1)
- PSMD12 (proteasome 26S subunit, non-ATPase 12): 17q24.2 microdeletion syndrome (ORPHA:529962, very rare)
- ARHGAP31 (Rho GTPase activating protein 31): Adams-Oliver syndrome 1 (OMIM:100300)
- TMEM270 (transmembrane protein 270): Williams syndrome (ORPHA:904, frequent)
- CILK1 (ciliogenesis associated kinase 1): Cranioectodermal dysplasia 6 (OMIM:621337, 1/1)
- ADK (adenosine kinase): adenosine kinase deficiency (OMIM:614300, 1/6)
- FLT4 (fms related receptor tyrosine kinase 4): congenital heart defects, multiple types, 7 (OMIM:618780)
- ZIC3 (Zic family zinc finger 3): heterotaxy, visceral, 1, X-linked (OMIM:306955, 6/11)
- NOTCH1 (notch receptor 1): Adams-Oliver syndrome 5 (OMIM:616028, 1/6)
- ACAD8 (acyl-CoA dehydrogenase family member 8): Isobutyryl-CoA dehydrogenase deficiency (ORPHA:79159, occasional)
- BAZ1B (bromodomain adjacent to zinc finger domain 1B): Williams syndrome (ORPHA:904, frequent)
- SOX17 (SRY-box transcription factor 17): primary pulmonary hypertension 7 (OMIM:621248, 3/8)
- FKTN (fukutin): muscular dystrophy-dystroglycanopathy (congenital with brain and eye anomalies), type A, 4 (OMIM:253800)
- CHST3 (carbohydrate sulfotransferase 3): spondyloepiphyseal dysplasia with congenital joint dislocations (OMIM:143095)
- G6PC3 (glucose-6-phosphatase catalytic subunit 3): autosomal recessive severe congenital neutropenia due to G6PC3 deficiency (OMIM:612541, 1/12)

Genes in whose patients this phenotype was looked for and not seen (1):
- PTPN11 : metachondromatosis (OMIM:156250, 0/12)

Further genes annotated to more specific terms (6):
ADAMTSL2, CCNQ, GGCX, LTBP3, MED16, TRAF7

Phenotype: Pulmonic stenosis
A narrowing of the right ventricular outflow tract that can occur at the pulmonary valve (valvular stenosis), below the pulmonary valve (infundibular stenosis), or above the pulmonary valve (supravalvar stenosis).
Identifier: HP:0001642
Synonyms: Narrowing of pulmonic valve; Pulmonary stenosis; Pulmonary valve stenosis; Pulmonic valve stenosis
Parent terms: is a Abnormal pulmonary valve physiology
Child terms with annotated genes: Subpulmonary stenosis (1); Supravalvar pulmonary stenosis (5); Valvular pulmonary stenosis (7)
